brain segmentation (GO:0035284)
Mus musculus, miEAA, GO Annotations indirect mature

microRNAs (17):
mmu-miR-466l-5p, mmu-miR-466d-5p, mmu-miR-709, mmu-miR-504-5p, mmu-miR-106b-5p, mmu-miR-466i-5p, mmu-miR-155-5p, mmu-miR-3971, mmu-miR-125b-2-3p, mmu-miR-344f-5p, mmu-miR-455-3p, mmu-miR-224-5p, mmu-miR-5132-5p, mmu-miR-877-5p, mmu-miR-150-5p, mmu-miR-138-5p, mmu-miR-466k
